Set: DACTOLISIB
Species: Homo sapiens
Database: Harmonizome dataset DGIdb Drug Targets 2026
Description: An imidazoquinoline that is 3-methyl-2-oxo-2,3-dihydro-1H-imidazo[4,5-c]quinoline substituted at position 1 by a 4-(1-cyanoisopropyl)phenyl group and at position 8 by a quinolin-3-yl group. A dual PI3K/mTOR inhibitor used in cancer treatment. (Chemical Entities of Biological Interest Ontology, CHEBI_71952)
Link: https://dgidb.org/results?searchType=drug&searchTerms=DACTOLISIB
Set type: drug
Association: protein-drug associations by data aggregation and curation
Measurement: association by data aggregation

Genes (44):
- CRTC1 (CREB regulated transcription coactivator 1)
- CRTC2 (CREB regulated transcription coactivator 2)
- RICTOR (RPTOR independent companion of MTOR complex 2)
- PIK3R6 (phosphoinositide-3-kinase regulatory subunit 6)
- PIK3R4 (phosphoinositide-3-kinase regulatory subunit 4)
- RPTOR (regulatory associated protein of MTOR complex 1)
- PIK3R1 (phosphoinositide-3-kinase regulatory subunit 1)
- PIK3R3 (phosphoinositide-3-kinase regulatory subunit 3)
- PIK3R5 (phosphoinositide-3-kinase regulatory subunit 5)
- PIK3CA (phosphatidylinositol-4,5-bisphosphate 3-kinase catalytic subunit alpha)
- PIK3R2 (phosphoinositide-3-kinase regulatory subunit 2)
- APC (APC regulator of Wnt signaling pathway)
- PIK3C2G (phosphatidylinositol-4-phosphate 3-kinase catalytic subunit type 2 gamma)
- NEK2 (NIMA related kinase 2)
- PIK3C2B (phosphatidylinositol-4-phosphate 3-kinase catalytic subunit type 2 beta)
- PIK3C2A (phosphatidylinositol-4-phosphate 3-kinase catalytic subunit type 2 alpha)
- MTOR (mechanistic target of rapamycin kinase)
- PIK3CD (phosphatidylinositol-4,5-bisphosphate 3-kinase catalytic subunit delta)
- PTEN (phosphatase and tensin homolog)
- PIK3C3 (phosphatidylinositol 3-kinase catalytic subunit type 3)
- MAP4K2 (mitogen-activated protein kinase kinase kinase kinase 2)
- LTK (leukocyte receptor tyrosine kinase)
- ATR (ATR checkpoint kinase)
- PIK3CG (phosphatidylinositol-4,5-bisphosphate 3-kinase catalytic subunit gamma)
- PIK3CB (phosphatidylinositol-4,5-bisphosphate 3-kinase catalytic subunit beta)
- LIMK1 (LIM domain kinase 1)
- MAP4K5 (mitogen-activated protein kinase kinase kinase kinase 5)
- ACVR1 (activin A receptor type 1)
- KRAS (KRas proto-oncogene, GTPase)
- HRAS (HRas proto-oncogene, GTPase)
- CDK7 (cyclin dependent kinase 7)
- BRAF (B-Raf proto-oncogene, serine/threonine kinase)
- LRRK2 (leucine rich repeat kinase 2)
- CHEK1 (checkpoint kinase 1)
- CLK4 (CDC like kinase 4)
- FGFR3 (fibroblast growth factor receptor 3)
- NRAS (NRAS proto-oncogene, GTPase)
- JAK2 (Janus kinase 2)
- AURKB (aurora kinase B)
- CSF1R (colony stimulating factor 1 receptor)
- MET (MET proto-oncogene, receptor tyrosine kinase)
- ALK (ALK receptor tyrosine kinase)
- AR (androgen receptor)
- NFE2L2 (NFE2 like bZIP transcription factor 2)
